Gene list: TG(16:1(9Z)/22:6(4Z,7Z,10Z,13Z,16Z,19Z)/22:5(7Z,10Z,13Z,16Z,19Z))
Species: Homo sapiens
Database: Harmonizome dataset HMDB Metabolites of Enzymes
Link: http://www.hmdb.ca/metabolites/HMDB49048
Set type: metabolite
Association: protein-metabolite associations by manual literature curation
Measurement: association by literature curation

Genes (34):
APOA1, APOA4, APOA5, APOB, APOC3, APOE, CD36, CEL, CES1, CETP, CPT1A, CPT1B, CPT2, DGAT1, DGAT2, LIPA, LIPC, LIPE, LIPF, LIPG, LPL, MGLL, MOGAT1, MOGAT2, MOGAT3,
MTTP, P4HB, PLB1, PNLIP, PNLIPRP1, PNLIPRP2, PNPLA3, PNPLA4, SLC27A1
